Organism: Homo sapiens
Source: Harmonizome dataset Reactome Pathways
Set type: pathway
Association: protein-pathway associations from curated pathways
Measurement: association by literature curation

Genes (86):
UBB, PSMD8, TNPO1, PSMD5, PSMD4, YWHAZ, PSMB10, PSMB5, PSMD7, PSMA7, PSMC4, PSMD12, EXOSC5, PRKCD, PSMD3, EXOSC7, PSMF1, XPO1, DIS3, PSMD14, NUP214, EXOSC2, PSMA1, PSMA3, ZFP36,
EIF4G1, PSMD6, PRKCA, PSMB6, SET, AKT1, PSME3, PSMB4, EXOSC1, PSMD1, PSMA6, DCP2, PSMA5, PSMD9, PSMB2, PSMD13, PSMD11, XRN1, KHSRP, PSMD2, HSPB1, DCP1A, PSMA2, PARN, UBC,
ANP32A, PSMC5, MAPK11, EXOSC8, RPS27A, TNFSF13, HSPA1A, PSMB1, EXOSC3, PSMB11, PSMA4, YWHAB, HNRNPD, PSMB9, EXOSC9, EXOSC6, PSMB8, PSME1, PSMB3, MAPKAPK2, PSME4, PSMC3, PSME2, UBA52, PSMA8,
ELAVL1, PSMD10, PSMC6, MAPK14, ZFP36L1, PSMB7, EXOSC4, PABPC1, HSPA8, PSMC1, PSMC2

Gene list: Regulation of mRNA stability by proteins that bind AU-rich elements
Link: http://www.reactome.org/PathwayBrowser/#/R-HSA-450531
